Organism: Homo sapiens
Source: Enrichr library DisGeNET
Set type: genes associated with a disease
Resource: https://www.disgenet.org

Genes (682):
A2M ABCB1 ABCB11 ABCB4 ABCB5 ABCB6 ABCC3 ABCC4 ABCD1 ABCG2 ACE ACHE ACTA2 ACTB ACVRL1 ADAM12 ADAM17 ADAMTS13 ADAR ADARB1 ADH1B ADH1C ADH5 ADIPOQ ADIPOR1
ADIPOR2 ADRA1A ADRB2 ADRB3 AFP AGPAT2 AGT AGTR1 AICDA AIM2 AKR1A1 AKR1D1 AKT1 ALAD ALB ALDH2 ALDOB ALOX5 ANGPT1 ANKS6 AP1S1 APC APEX1 APLN APOA1
APOB APOE APOH AQP1 AQP2 AR AREG ARHGAP24 ARHGAP4 ARNT ARRB1 ARRB2 ASS1 ATD ATN1 ATP6AP1 ATP7B ATP8B1 AURKB AVP AXIN1 AZGP1 BAGE BCHE BCL2
BCL2L12 BCL6B BCL9 BCR BCS1L BLVRA BMP3 BMP7 BOC BPI BSCL2 BSG BW35 C1QB CALCOCO2 CALR CASP1 CASR CAT CAV1 CAVIN2 CBLL2 CC2D2A CCAT1 CCL2
CCL4 CCL4L1 CCL4L2 CCL5 CCN2 CCNA1 CCR5 CD14 CD1D CD244 CD274 CD34 CD36 CD40LG CD5L CD69 CD9 CDH1 CDH13 CDKN1A CDKN2A CDKN2B CHI3L1 CHPT1 CHRM3
CKS1B CKS1BP7 CKS2 CLNK CLU CNR1 CNR2 CNTNAP2 COG4 COL13A1 COL1A1 COL1A2 COL3A1 COL5A2 COMMD1 COPS5 COX8A CP CPE CPEB4 CPT1A CR1 CRACR2A CRH CRP
CSF1 CSF2 CSF3 CSN3 CSTB CTAG1A CTAG1B CTLA4 CTNNB1 CX3CR1 CXCL1 CXCL10 CXCL5 CXCL8 CXCL9 CXCR1 CXCR4 CYBA CYGB CYP1A1 CYP1A2 CYP27A1 CYP2A6 CYP2B6 CYP2C19
CYP2D6 CYP2E1 CYP2R1 CYP3A4 CYP7B1 DCDC2 DCLK1 DDAH1 DDR1 DDX5 DDX53 DENND2D DENND4A DEPDC5 DGKB DGKE DGUOK DHCR7 DHDDS DKC1 DKK3 DLAT DMBT1 DNA2 DNMT1
DNMT3A DNMT3B DPP4 EDN1 EDNRA EDNRB EGF EGFR EGR1 EHBP1L1 EIF1 ELN ENAM ENG ENO1 ENPP2 ERBB2 ERVW-4 ESM1 ESR1 F2 F2R F3 F5 F7
F8 FAH FAP FAS FBL FBN1 FDFT1 FDX1 FGF19 FGF2 FGF7 FGFR2 FGFR4 FHIT FHL2 FIBP FLT1 FLVCR2 FMOD FN1 FOXO3 FOXP3 FSD1 FSD1L FUT1
GABPA GALT GAPDH GBE1 GC GCA GCG GCK GCLC GDF15 GER GFER GGPS1 GH1 GHR GHRL GLB1 GLI2 GLS GLT8D2 GMNN GNB3 GOLM1 GORASP1 GPAA1
GPC3 GPNMB GPR35 GPT GPX1 GRIN2A GRIN2B GSK3B GSTM1 GSTP1 GSTT1 HABP2 HAMP HAVCR2 HDAC2 HES6 HFE HGF HHIP HIC1 HIF1A HK3 HLA-A HLA-C HLA-DMA
HLA-DPB1 HLA-DQA1 HLA-DQB1 HLA-DRB1 HMBS HMOX1 HNF4A HP HPD HPGDS HSD11B2 HSD3B7 HSPA5 HSPB3 HSPG2 HTR2A HULC HYCC1 ICAM1 IDO1 IFNA1 IFNA13 IFNA2 IFNG IFNL3
IGF1 IGF1R IGF2 IGF2R IGFBP1 IGFBP2 IGFBP3 IL10 IL12A IL12RB1 IL17A IL17D IL18 IL1A IL1B IL1R1 IL1RN IL2 IL21R IL27 IL4 IL6 INS IRF3 IRF5
IRF7 ITGB1 ITPA JAG1 JAK2 JUND KDR KEAP1 KIF1B KL KLF10 KLF2 KLF6 KLF9 KLK10 KLKB1 KRAS KRT18 KRT19 KRT8 LAMC2 LARP1BP2 LBP LCN2 LEP
LGALS1 LGALS3 LGALS3BP LHX2 LIG4 LIPA LOX LUM LYVE1 MACC1 MACROH2A1 MARCKS MAS1 MAT1A MAT2A MBL2 MBOAT7 MCAM MCM2 MDM2 MERTK MET MGMT MIR101-1 MIR106B
MIR122 MIR126 MIR146A MIR17HG MIR199B MIR21 MIR215 MIR219A1 MIR22 MIR221 MIR224 MIR29A MIR29C MIR302C MIR30B MIR30C2 MIR338 MIR376C MIR503 MIR571 MIR652 MIR764 MIR885 MIR9-1HG MLH1
MMEL1 MMP1 MMP14 MMP2 MMP3 MMP7 MMP8 MMP9 MMRN1 MPI MPO MPV17 MSH2 MSH6 MST1 MSTN MSX2 MT-CO2 MTAP MTHFR MTR MUC2 MUL1 MYC MYDGF
NAAA NAMPT NANOS1 NANOS3 NCAM1 NCOA6 NFE2L2 NFKBIA NGF NGFR NHP2 NME1 NOD2 NOS1 NOS3 NOSTRIN NOTCH3 NOTCH4 NOX1 NOX4 NPC1 NPC2 NPHP3 NPM1 NPPA
NQO1 NR1D2 NR1H4 NR1I2 NR3C2 NT5E NUMB NUP88 NUP98 OAS1 OPN1SW OSM PAEP PAG1 PAPSS1 PC PCNA PCOLCE PCSK7 PDCD1LG2 PDE1B PDE5A PDGFB PDGFD PDGFRA
PDIA3 PDSS2 PECAM1 PEX1 PGF PHKG2 PIAS3 PIM2 PLA2G1B PLA2G2A PLA2G6 PLAU PLB1 PLOD2 PNPLA3 PON1 POTEF POU2AF1 PPARG PPIG PPP1R13L PPP1R3A PPP2CA PRF1 PRH1
PRH2 PRKN PRLR PROM1 PROX1 PRRX1 PSMD10 PTEN PTGS2 PTH PTN PYCARD RAC1 RAD50 RARRES2 RASSF1 RB1 RBM45 RBP1 RBP4 RELA REN RETN RGN RMC1
RNA28SN5 RNF7 RNU6-392P RPGRIP1L RXFP2 S100A9 SCAF1 SELENOP SELP SERPINA1 SERPINA13P SERPINA6 SERPINB3 SERPINE1 SERPINF1 SERPING1 SERPINH1 SFTPA2 SFTPC SH2D4A SKIC2 SKIC3 SLC11A1 SLC11A2 SLC12A9
SLC13A4 SLC17A2 SLC17A5 SLC22A8 SLC25A13 SLC26A3 SLC2A4 SLC30A10 SLCO1B3 SMAD3 SMARCA2 SNCA SNCG SOCS1 SOCS3 SOCS7 SOD1 SOD2 SPARC SPHK1 SPIB SPINK1 SPINT1 SPP1 SPRY1
SPRY2 ST6GAL1 STAM STAT1 STAT3 STAT4 STEAP3 STMN1 STS SULT1E1 SYT1 SYVN1 TAGLN2 TALDO1 TALDO1P1 TBC1D9 TCF4 TEAD1 TERC TERT TFAM TFPI TFPI2 TFR2 TGFA
TGFB1 TGFBI TGFBR1 TGM2 THBS1 THPO TIMP1 TIMP2 TIMP3 TINF2 TLR2 TLR4 TM6SF2 TM7SF2 TMEM67 TNF TNFRSF11B TNFRSF1B TNFRSF8 TNFRSF9 TNFSF10 TNFSF15 TNPO3 TP53 TP53COR1
TP73 TPO TRIM63 TRMT5 TRMU TRPM7 TSC1 TSPAN8 TWSG1 TYMP UGT1A7 UNC93B1 UROD UTS2 VASH1 VCAM1 VDR VEGFA VIM VIPR1 VMA22 VTN VWF WDR35 WIF1
WNK1 XPO4 XRCC1 XRCC5 YWHAZ ZEB1 ZNF267

Gene set: Liver Cirrhosis
